Microglial cell:Brain
Homo sapiens, Enrichr library CellMarker Augmented 2021

Set type: marker genes of a cell type
Resource: http://biocc.hrbmu.edu.cn/CellMarker/

Genes (23):
ADORA3 ADRB2 BCL2A1 BHLHE41 BIN1 CCL2 CCL4 CD14 CD68 CD83 CSF1R GPR183 HLA-DRA KLF2 LAPTM5 NAV3 P2RY12 RHOB SALL1 SIGLEC8 SLC1A3 SPRY1 TAL1
